Organism: Homo sapiens
Source: miEAA, NPInter mature

microRNAs (7):
hsa-miR-100-5p, hsa-miR-154-3p, hsa-miR-296-3p, hsa-miR-362-5p, hsa-miR-374a-3p, hsa-miR-409-5p, hsa-miR-500b-5p

microRNA set: ATP5L
